# translation factor activity, RNA binding (GO:0008135)

Organism: Caenorhabditis elegans
Source: WormEnrichr library Coexpression Predicted GO Molecular Function 2018
Set type: genes predicted for the term from their co-expression with genes already linked to it

Genes (183):
gly-3, Y48C3A.20, coq-8, csr-1, dkc-1, rbm-28, elpc-1, pas-4, erfa-1, npp-14, rplp-0, tufm-1, zyg-8, K04C2.2, uba-2, disl-2, K12D12.5, thum-1, nol-6, him-3, eif-3.D, vars-1, mppa-1, ech-5, rpt-6,
T05H10.1, parg-1, vps-54, hsp-4, eif-2alpha, npp-9, rps-5, eif-3.E, ears-1, lin-41, hsp-6, lis-1, sec-23, rps-3, tbcd-1, gldc-1, prde-1, prg-1, Y54E2A.4, mrp-7, tars-1, wars-1, uso-1, cra-1, alkb-8,
qars-1, gsy-1, tat-3, Y119D3B.14, rack-1, imb-3, ola-1, larp-1, msh-6, nduf-9, gtbp-1, ipgm-1, emb-4, vps-35, dhod-1, dyci-1, nsun-1, wrn-1, psme-4, cept-1, pph-5, cye-1, pas-7, tcc-1, T10F2.2,
dars-1, spl-1, mac-1, C30F12.2, C17G10.1, let-716, lars-1, mppb-1, xpd-1, ivd-1, eelo-2, abce-1, rpl-13, Y54E10A.6, iars-1, sqd-1, kat-1, umps-1, pars-1, cul-3, hmt-1, parp-1, ubr-1, fars-1, hsp-90,
prmt-1, aco-2, rrf-3, cdc-48.2, R06F6.8, gfm-1, sart-3, pitr-1, dis-3, vbh-1, clh-5, W06E11.1, cri-3, T22D1.3, egl-45, par-4, cyk-3, ppw-1, Y53C12B.1, kdin-1, cdc-48.1, rpn-2, dnpp-1, laf-1, hsp-1,
tufm-2, fkb-6, tpi-1, skih-2, wago-1, hpo-29, ufd-3, gmps-1, luc-7L3, mut-7, men-1, app-1, rpn-1, cars-1, rpoa-2, M04B2.4, sti-1, gars-1, sep-1, haf-3, adk-1, uba-1, aars-2, marc-6, gop-1,
eef-1A.1, sdha-2, fars-3, Y54E10A.11, nuo-5, K02F3.12, erfa-3, haf-6, iars-2, eif-2gamma, qns-1, prmt-5, elo-3, nsun-2, dro-1, spg-7, tsn-1, xpo-3, uba-5, atad-3, oatr-1, drp-1, ife-3, zyg-9, T04A8.7,
fbf-2, eif-3.H, eif-3.C, ubh-4, map-2, eif-3.B, eif-3.G, sqv-4
